# MAP2K5 (mitogen-activated protein kinase kinase 5)

Organism: Homo sapiens
Source: PTMsigDB
Category: kinase substrate sites from in vitro kinase-to-phosphosite screens

Substrates and sites (3):
- MAP3K3 (mitogen-activated protein kinase kinase kinase 3): S147; S337; S340; S166; S176; Y155
- MAP2K5 (mitogen-activated protein kinase kinase 5): S108
- RPS28 (ribosomal protein S28): S4
